# inositol catabolic process

Organism: Bos taurus
Source: Gene Ontology annotations
Aspect: biological process
Evidence codes: IBA biological aspect of ancestor; IEA electronic annotation; ISS sequence or structural similarity

The chemical reactions and pathways resulting in the breakdown of inositol, 1,2,3,4,5,6-cyclohexanehexol, a growth factor for animals and microorganisms.

Genes annotated directly (1):
- MIOX (myo-inositol oxygenase): involved in, IEA; ISS; IBA

Identifier: GO:0019310
Synonyms: inositol breakdown; inositol catabolism; inositol degradation; vitamin Bh catabolic process; vitamin Bh catabolism
Parent terms: is a inositol metabolic process; is a polyol catabolic process
